Organism: Homo sapiens
Source: ChEA3 tissue library, innate immunity
Content: genes co-expressed with the factor in samples of this tissue

Co-expressed genes (300):
CYP1A2, TCF23, TSPAN10, LYPD5, EFCAB3, PDE11A, RP11-15G8.1, SACK1F, AL023875.1, NOS1, PPP1R13L, GCNT3, KIF6, PROM2, RP11-307A17.2, IZUMO1, ZNF829, MANSC1, ZNF665, TRPV3, CATSPERG, FAM221A, RBFOX3, SPINK9, SPATA6L,
LRRC74B, HERC2P8, LRRC2, MRPS17P1, USHBP1, TMC7, ADGRD2, ZNF321P, HERC2P5, EFCAB12, PKD1L2, RHD, HSD17B2, KIR3DX1, SIM2, POTEI, SCRG1, MCF2L2, ABHD1, TYRO3, AC008132.13, RASEF, EFCAB5, C4BPB, EFCAB11,
TRIM73, ANKS4B, ZNF483, RP11-111M22.2, TRIM58, DENND2C, YWHAQP5, ATP1A4, C6orf132, RP11-566K19.12, TRPM6, ASPA, HYKK, TERB1, PLPP2, PTPN3, CA5A, SYT12, CTD-2554C21.2, TTLL9, TMEM116, LMOD3, C2orf81, CTD-2521M24.4, ZFP42,
KCNG4, AP006285.1, AP006285.2, ACSBG1, ZBTB8B, CYP3A5, OPRD1, KLRD1, C4orf36, ZNF843, ZNF793, PCDHB11, PGBD4, SAG, PLIN5, WFDC1, RP5-1000K24.2, PDE4C, SLC1A6, GRM6, KCNE4, TOGARAM2, CORIN, MYO3B, PGM5P2,
FAM153CP, TAC4, ELAPOR1, TRIM72, SLC9A4, ZYG11A, CRX, RSPH10B, TSSC2, NPFFR1, ZNF493, ZNF850, C8orf34, GPLD1, STMND1, MYLK3, CFAP74, DAND5, MOG, DNAJC22, RPS6KA5, CCDC158, NEK5, TRIML2, KCNV1,
ZNF891, RP11-583F2.1, AC008686.1, STPG1, MGAT4C, HTN1, AC016712.1, GLIPR1L2, RP11-586D19.1, MIXL1, AL354828.2, PLXDC1, ALG14, ZNF383, EML6, CHST6, RAD52, GTF2IRD2, EFCAB6, WTIP, MOGAT3, AC073333.1, CRPPA, PCDHB1, GSTO2,
AP002962.1, RDH16, RSPH10B2, ADGRF1, OR7D2, CTSLP2, A2ML1, DEPDC4, SPP2, ANKRD36BP2, RAD54L2, ZNF826P, MYCBPAP, CYP4F8, XKR9, RP5-994D16.11, CCDC169, PRSS27, CFAP221, CCDC122, PDZD7, CCDC27, RP11-804M7.1, COL28A1, C12orf60,
MINAR2, RP1-296G17.3, SPIRE2, GSTT4, EYS, FAM153B, ZNF527, PRR19, CFAP97D1, TMEM78, TMPRSS4, IRAK1BP1, NUGGC, RP11-382D8.5, CTC-281F24.3, ABO, GADL1, IQANK1, SLC3A1, CDH7, FBXL18, LRAT, ZNF490, MDS2, SPATA4,
ACSL6, MEIOC, RP11-154D6.2, GNRHR2, CYB5R5, MARVELD2, ZNF426, MPLKIP, RAD51D, IYD, SLC26A8, PPP5D1P, FUT1, LRRC74BNL, WDR31, LPAL2, MMS22L, KCNJ6, KLC3, SLCO1A2, CLDN4, GDPGP1, STAP2, CHRNB4, CCT6B,
AC005281.1, ZNF442, POU5F1B, POLN, ZBTB8A, ZNF835, SLC19A4P, NCMAP, CIMIP5, AGXT, ZNF556, CYP2B6, AARD, CA5B, C2CD3, METTL8, CYP2C9, ZNF774, RP11-749H20.3, CFAP92, ZNF440, ZIK1P1, RP11-451G4.2, SHROOM4, TPD52L1,
SLC15A1, APOBEC3D, HINFP, MYH7B, CTD-2026D20.3, RP3-499B10.3, LRRD1, GRAMD4P3, CTC-543D15.1, HNRNPA1P54, FGF13, PPIAL4G, RP3-449O17.1, ZNF7, AC073065.3, TMEM212, FOXL2NB, LCTL, ZNF70, BNIP3P28, RBM22P2, RP11-231P20.2, KCNA7, RP11-44D5.1, EPPIN,
PLA2R1, FBXO15, P2RX5-TAX1BP3, AKR1B15, SLC27A5, LHFPL5, PRDM5, PDE6A, EXPH5, SFXN2, FAM228B, NXNL2, STK31, CYP27C1, SEC14L6, GALR1, GREB1, OTUD6A, PLA2G2C, ZNF396, DMAC2L, CCDC171, SERPINA10, GYG2P1, PTCHD1

Transcription factor: ZNF716 (zinc finger protein 716)
